Phenotype: abnormal oral epithelium morphology
Species: Mus musculus
Database: Mouse Genome Informatics, Mammalian Phenotype annotations of single-gene genotypes
Description: any structural anomaly of the stratified squamous epithelium that forms part of the oral mucosa and lines the inner aspect of the oral cavity; depending on the mouth region, the epithelium may be non-keratinized or keratinized; non-keratinized squamous epithelium covers the soft palate, inner lips, inner cheeks, and the floor of the mouth, and ventral surface of the tongue; keratinized squamous epithelium is present in the attached gingiva and hard palate as well as areas of the dorsal surface of the tongue
Identifier: MP:0030179
Synonyms: abnormal epithelium of the mouth mucosa; abnormal epithelium of the oral mucosa
Parent terms: is a abnormal oral mucosa morphology
Child terms with annotated genes: abnormal gum epithelium morphology (3); abnormal nasal fin morphology (2)

Genes whose perturbation gives this phenotype (4):
- Tbx1 (T-box 1): Tbx1<tm1.1Dsr>/Tbx1<tm1.1Dsr> PMID:22371266
- Arhgap29 (Rho GTPase activating protein 29): Arhgap29<tm1Murr>/Arhgap29<+> PMID:28817352; Arhgap29<em1(IMPC)J>/Arhgap29<+> PMID:28817352
- Sfn (stratifin): Sfn<Er>/Sfn<Er> PMID:16239341
- Krt13 (keratin 13): Krt13<em1Hcha>/Krt13<em1Hcha> PMID:32758484

Further genes annotated to more specific terms (5):
- Aldh1a3 (aldehyde dehydrogenase family 1, subfamily A3)
- Dspp (dentin sialophosphoprotein)
- Ibsp (integrin binding sialoprotein)
- Tbx22 (T-box 22)
- Cdkn1a (cyclin dependent kinase inhibitor 1A)
